miRTarBase 2017
Organism: Mus musculus
Source: Enrichr
Each entry lists experimentally supported targets of a microRNA.

Tbc1d24, Pla2r1, Ly6g6d, Sorcs1, Pin1, Il18r1 (mmu-miR-1957a)
Tor1b, Nfib, Pkp1, Ttbk2, Stk3, Irf2bpl, TP63, C1ORF189 (mmu-miR-1948-3p)
Slc10a5, Hoxa10, Slc18b1, Tnfrsf11a, Tstd2, Hdac7 (mmu-miR-705)
Lin28a, Rufy2, C11ORF70, Rbms1, Kcnj1, Sptbn1, Disp2 (mmu-miR-383-5p)
Meis2, Nf2, Msi2, Sox9, Ccr7, Ifnar1, Anapc2 (mmu-miR-202-3p)
Dmrta1, Shroom1, ZNF799, Cytip, Haus2, Gli3 (mmu-miR-3963)
Elovl5, Zfp608, Tmprss3, Ankub1, Tnrc6c, Fam91a1 (mmu-miR-190b-5p)
Itih5, Prokr2, Bcl2l11, Chrnb4, Npy1r, Pik3r3, Rgs8 (mmu-miR-878-5p)
Cplx1, Basp1, Wipf2, Prkcb, Zdhhc9, Pfn2, Snca (mmu-miR-7a-1-3p)
Eif5a, Fam78b, St6gal1, Foxk2, Foxl2, Gpr157, Dcbld2 (mmu-miR-465c-3p)
Evi2b, Eif2ak2, Rab39b, Crx, Mrpl11, Otol1, NOMO2 (mmu-miR-1897-3p)
Eif5a, Fam78b, St6gal1, Foxk2, Foxl2, Gpr157, Dcbld2 (mmu-miR-465b-3p)
Pigt, Ttc38, Tmem178b, Chm, Cisd2, Tmlhe, Lsm6 (mmu-miR-770-5p)
Dazap2, Tgfb2, Dapk1, Nfic, Kif21b, Ywhaz, Lin54 (mmu-miR-3096b-3p)
Kcnt1, Chlsn, Rassf4, Fam114a1, Rdh16, Itgav, Eno2, Creb5 (mmu-miR-1190)
Zcchc9, Clic4, Nudcd3, Ubr4, Braf, Pdc (mmu-miR-463-3p)
Irgq, Onecut2, Fkbp9, Slc17a8, Sox9, Dlgap1, Moap1 (mmu-miR-202-5p)
Pkia, Nipal4, Ubtf, Ubp1, Plekhg1, Ro60, Gabpa, Pax2 (mmu-miR-344g-3p)
Hdac5, Hlcs, ZNF253, Mcmdc2, Plxnc1, Maoa, Cyb5r1, Runx2 (mmu-miR-2861)
Slc26a1, Adam19, Akna, Tradd, Zbtb10, Hcn1, Pus7, Sumf2 (mmu-miR-5124a)
Ttc38, Tmem178b, Lactb2, Chm, Tmlhe, Lsm6, Mcl1 (mmu-miR-767)
Eif5a, Fam78b, St6gal1, Foxk2, Foxl2, Gpr157, Dcbld2 (mmu-miR-465a-3p)
Celf2, Cntn3, Crx, Ang, Man1a2, Chml, Prkacb, Kcnj2 (mmu-miR-669g)
Nup214, Pphln1, Pctp, Scn2b, Limd2, St6galnac6 (mmu-miR-671-5p)
Smad2, Rab11fip1, Map3k1, Lrrc58, Kif1a, Abce1 (mmu-miR-18b-5p)
Lfng, Prpf38b, Mcm10, Atg10, Brd7, Ahdc1 (mmu-miR-7116-3p)
Ptp4a3, Fndc7, Gprc5c, Tmf1, Fem1b, Slc6a17, Nav2, Grhl1 (mmu-miR-490-5p)
Ecm2, Liph, Pla2r1, Hoxb8, Tgfbr2, Eif2s1 (mmu-miR-196a-5p)
Clns1a, KRTAP10-7, Atp8b1, Lypd1, Mrpl35, Pappa2, Tecpr2, Syt7 (mmu-miR-411-5p)
Slc10a5, Mocs3, Lpl, Glrx2, Aptx, Stk32b, Pum2, Ptrhd1 (mmu-miR-1938)
Ints12, C5ORF22, Cpne1, Steap2, Pkd2, Zdhhc3, Cpm (mmu-miR-3094-5p)
Dlx1, Ptp4a3, Ankrd34b, Polr3b, Unc5b, Zbtb2, Phf14 (mmu-miR-5046)
Stk10, Ptp4a3, Gmeb1, Eid2b, Slc6a17, Dmrta1, Tyw1 (mmu-miR-669h-5p)
Ptpre, Acer3, Fundc2, Tspan18, Yme1l1, Nav1, Rab11b (mmu-miR-380-5p)
Akap11, Lypla1, Abt1, Tmem178b, Nfatc4, Hecw1, ZNF878, Ppp1r9b (mmu-miR-3093-3p)
Elovl1, Prlr, Gjc3, Pi15, Rasal2, Nav2 (mmu-miR-708-5p)
Cyfip1, Atxn3, Wrn, Tbc1d8b, Sh2d1a, Fbxl14, Slc8a1 (mmu-miR-5104)
Hlcs, ZNF253, Mcmdc2, Plxnc1, Maoa, Cyb5r1 (mmu-miR-3091-3p)
Zeb2, H3f3a, Grb14, Reep3, Lyrm9, Myo9a, H1f3 (mmu-miR-192-5p)
Phc3, Tmx4, Tollip, Stxbp5, Med22, Peg10, Dcun1d3, Chmp5 (mmu-miR-5134-5p)
